Organism: Homo sapiens
Source: Harmonizome dataset DepMap CRISPR Gene Dependency
Set type: cell line
Association: gene-cell line associations by sensitivity of cell line to gene knockdown
Measurement: relative cell proliferation

Genes (1560):
CLEC2B ZNF300 HGF RBMS3 PUDP KCNJ15 DLG1 RGS1 UBAC2 LPAR4 ACBD7 ZNF391 FKBP3 ZNF474 LYPD6 SLC44A5 MGAT4D BCHE KCTD11 EDA2R CCPG1 ZNF12 ENPP5 PCP4 ANXA3
LGR5 ACP5 KCTD6 TMEM236 ZNF180 FAM9C MYOZ2 UBD MAPKAPK3 SPO11 AP5M1 MTHFD2L SNCA CYP4V2 PIGA CCDC172 N4BP1 CHCHD7 REXO5 SETD4 CYP2C18 DEFB125 TMEM225 SETD7 LRMDA
SMARCA1 ZNF404 CAAP1 TTC16 ATP4B PRMT8 L3MBTL4 LIPA SNAP91 ELMOD2 OCM C4orf51 TAS2R19 CNTN4 SSUH2 NT5DC3 POGLUT3 SERPINI2 ANKIB1 FCHSD1 ZDHHC13 H4C6 PLS3 CBLL2 AMZ2
MBOAT2 NPY2R ZNF527 SERPINE2 ZNF347 UGT1A1 ZNF423 NXPE1 MARVELD2 ZNF154 ARPC5L ZFP14 TMPRSS4 RAB5A PDIA5 IZUMO2 CPA3 CD163 AOPEP COL28A1 EZR SLC35E4 DRD2 GARIN2 CD300LD
CIDEA SLC35G2 KCNA5 IL33 CATSPER4 CACNB2 SPATA17 RAD9B FASTKD2 ARSB SOCS2 RSPO4 EMCN ACP2 S100G ZNF83 TAX1BP1 C3orf52 MTFR2 ULK4 PADI1 ZNF264 B3GALNT1 GALNTL5 RSPRY1
AKR1B10 TMEM126A SPATA6L FBLN1 NIPSNAP2 MINAR1 FAM149A STIM2 ZSCAN22 TCEAL8 MACO1 RANBP6 MS4A12 VCAN GIMAP4 HS3ST5 ACSS3 GKN1 ADGRG2 TRIM38 ABLIM1 SMIM14 CLBA1 FADS1 NAT2
CBX8 TMEM126B DCAF16 KLHL5 RAB41 TRAM1 FAM177B GNB4 AP1AR TMEM253 MEOX2 GPNMB UGT1A5 EVC2 IDO1 PAIP2 UGT2A1 WFDC13 SH3RF2 STARD5 FAM234B SNX25 IL1RAPL1 RAP1GAP2 ZNF37A
NCR3LG1 CCL8 BCAP29 LRIG3 RHOXF1 LRRC19 CDH4 PDZD11 B3GNT8 ALKAL2 DPYSL4 TBC1D22A TBX15 PARVG UGT2B4 SLK CSN2 OLR1 ZNF786 TMEM145 CLEC2A CYP20A1 DZIP1 SRD5A1 NLGN4X
NCS1 MAP3K13 POM121L2 LRRC42 FAM170A TAAR2 DUOX1 CASQ1 CETN2 THSD7A CACNA1C SPINK4 MTA3 LIX1L PJVK CDCA7 SEMA4G VWA5A ZNF563 ARMCX4 PLCB4 LMO1 SLC1A1 RNF13 PHAF1
ATP1A2 PDE6D HACD4 ATG4C AHI1 ZNF485 DMAC2 GNA14 SPTA1 MRTFB MTRES1 CYP2C8 SCARB2 CSAG1 STYXL1 RAP1A AFG1L RLIG1 P2RY12 ADD1 SLURP1 RIC3 ACADM CTLA4 PNPLA4
SH3GL3 PDCD1 LYVE1 CAMSAP2 CNKSR1 RIPOR3 FHDC1 FBXO16 HEBP2 TIPE3 CTTNBP2 ZNF821 ADGRA2 KDM1B SYCP3 ELAVL4 BOLL FMR1 ZNF627 DNAI4 GPR78 PABPC5 TMCO5A NLRP13 CYB5R2
TIFAB EHD3 UGT1A7 DEFB1 TCEANC2 STK38L H4C16 UTS2 LRCH1 FBXL22 CAPZA3 GAS2L3 OPRK1 CNTD1 KRTAP8-1 INAVA MEPE ATG5 TTYH3 PLSCR2 DPY19L1 TMEM179B CXCL13 FMNL2 ARMC12
IL18 PEAK1 APOO FCER1A CD27 PLEKHH2 CCDC42 ISX MYL1 NRSN1 RAB8B PHF6 ABCD2 SLC18A2 ATP10D ZNF577 NXPH2 CD1B DKK4 PKP1 BORCS5 MMP3 ZNF23 RCBTB1 CTHRC1
ZBTB26 RETN CDH1 PRMT9 NRN1L LHFPL1 APLP2 IFT74 DPCD RNF175 TBC1D10A TMPRSS13 CD1C HUNK SMIM19 MRGPRX1 CLIP4 SGCZ LRTM2 BTNL9 RBFOX3 TGDS DFFA RXFP4 NET1
CLN5 CYP4F2 GLYAT ZNF547 ADAM10 CTNS GOLT1A CD151 ZNF267 PJA1 SYBU ACBD6 EBLN2 MYPOP ACKR2 ENTPD7 CPEB2 PAPPA IFT70A RAB17 CLIC4 WDR35 APOC4 TMBIM1 SIRPD
SCLT1 IL7 CBX3 MGARP ESAM UST ZC3H11D KLKB1 ACTA2 PRIMA1 LILRA2 TRAM1L1 SLC11A1 SLC16A9 SPX DNAJB8 OSBPL3 INPP5J IL25 PLEKHS1 PARD3B SLC17A8 CEP290 FRMD1 PRSS3
SLC49A4 CYP17A1 KCNB2 MROH9 TMEM102 ZMYM2 CCL3 NAT9 GSTA5 RNASE7 PRND PCBP3 HSPBAP1 B2M APOL1 MYH1 PPP3R1 KRT72 KDELR3 TMEM200A ZNF620 CTDSPL2 USP31 ANGEL2 LRRC4C
YES1 HSD17B3 CFAP92 NR1D2 ITLN1 SORCS3 NPTX1 PANX3 COMMD10 AHCYL2 AS3MT ETV3L SLC25A43 COPRS PLCD1 NRP1 CLDN8 ASCC1 THUMPD2 LAMB2 PLLP CMKLR2 XIRP1 ASTE1 ZNF701
DNALI1 OASL GRINA PAX3 LYAR NAT1 TMEM100 ZNF362 APOBEC4 DBN1 GNAT3 BGN IFTAP MAGEB3 CGNL1 TMX3 P2RY4 KNOP1 SP4 LRRC15 DTD2 SERGEF PRRG1 SNX17 ZBTB21
LRRC2 TMLHE SKAP1 EBF3 SPACA7 CBLN3 TMX4 ZNF428 DMWD TM4SF18 ZNF93 TMEM176A IL17RE SYCE1 LTA PLPP4 CEP95 PLVAP METTL22 ABLIM3 TAS2R41 C9orf85 IFT52 FOXJ3 THEM4
TP53BP2 CCDC25 CERS4 MSANTD4 YIPF7 G3BP1 ACOX3 ACOT6 NR4A1 OLAH MATCAP2 CABLES1 LMF2 DLX2 TDRD12 SLC27A3 FAM9B C6orf58 PLP2 SERINC3 IKZF4 CPA1 TCF19 IFNA8 GAL3ST2
APC2 OTOR KIF21A IFT80 ACAT1 LAMP2 PRDX4 ZNF320 KIF6 NECTIN2 GPR85 BEX1 CISD2 ZDHHC6 TMED5 ILKAP KATNAL1 CMPK2 VAMP8 CD58 MSMB SPAG8 TOPAZ1 ITGA7 STARD8
POLN GLMP RALYL MAP3K19 PRKAB1 SRSF12 NPC2 DEFB128 ZNF667 LDHAL6B IDH1 PFN4 ACP1 ARSK PTPRM SH3D19 CACNG6 TEX101 GRN TP53I11 PRSS12 ZNF711 SPATA2L MCRIP1 ZNF816
DGKH SLC25A14 SPOPL F13A1 TRAPPC10 ZNF846 ARHGEF15 CCDC61 USH2A PPP3CB C4BPA FAM193B N4BP2 KIAA0825 MRAS RP9 LRRC3C ZNF675 TMEM109 ACY1 ANXA2 ANGPTL5 TCEA2 SENP5 HPS3
VAX2 ATP5MC3 AGTR2 H2BC10 FNDC3B ZNF318 C14orf180 SKIL CASP5 CCDC9 IDH2 MGAT5B FCRL1 TRIM5 KCNK10 TRPV5 WDR53 ADAM32 GRAMD1C SPOCD1 IFFO1 ACRBP TBC1D32 B3GALT2 TNFRSF14
BMPER SIGLEC8 KLHL31 IGSF9 COL6A6 CTDSPL CLMP PLXNA1 POFUT3 GBP1 LTC4S GPR27 NEUROG2 CNEP1R1 PRKACB SLC35G5 RAPGEF4 CDH16 ALS2 WSCD1 ZSCAN20 FAM110B ZNF213 C18orf32 CAMKV
PSAPL1 NLK MTHFD1L FZD7 IFITM5 PRKAA2 MCM8 DISP1 CTSV CLCNKA DNASE1L2 ACBD5 ZNF20 DLL4 PPP4R1 SCNN1B KLK2 USP50 GK5 TDO2 TNFSF12 EFNA5 SEBOX GSR LILRB5
EMC9 RCAN1 CERS5 ATP11A ARMC1 CDH8 LGI1 P2RY1 HNRNPA3 RDH13 STMN2 MAPK13 KLHL30 ALB RFX2 FAM167A SLC10A2 SLC35H1 ANXA5 SESN3 TTC34 HDDC3 NT5DC1 KCNQ2 GINM1
TCERG1L EPB41L2 ZNF19 RMND1 CTIF CPA5 TIMD4 MOXD1 COMMD6 CNFN C9orf153 RPS6KA6 KCNN3 ARSL SMIM17 KIF2A NEU4 LCA5 FAM9A ARF5 LCE3B FBLN5 ENTPD5 SLC6A8 CERK
SCN3A SLC66A3 AP1S2 OSBPL10 TMPRSS11F KLF3 CCDC73 NPY5R SPTB FADS2 ADPRM SMAP1 BSND CABYR NUP210 SLC2A4RG BBS2 SPTLC3 KIAA0319 SBSN VWA3A GPR148 KRT9 RAB20 ZNF814
DSTN RSRC1 GUCY1B1 ZNF229 NRXN2 PRPS1L1 ASNSD1 OGFR BBS5 RANBP3L CBLB ARPP21 TOR1B STK24 RBM3 RHOU STK10 KHDC1L COQ10A ZNF565 SLTM TAS2R39 TEKT1 CC2D2A EVA1A
KCNIP4 BEX2 CST8 OSTN PPIP5K2 IRGM LRIT2 PARD6B RASSF6 NPAS3 HCST TAOK3 PNKD NRROS PPP1R14C TMEM43 MAGEF1 FOXI1 SUCLG2 PTK2B KRTAP24-1 FMO2 AASS CREBRF RNF144A
ACAD10 RORB STRADA KCNJ11 CCNI2 MPHOSPH9 KICS2 FAABTP ZBED3 COL9A2 TOMM34 PLOD3 MRPL42 ETV1 ZNF880 TCF23 CNNM2 PCDHGC5 AGBL4 GFRA1 ADAM8 C10orf62 ZNF878 C11orf16 LILRA1
RNLS SIGLECL1 PPP1R21 RXFP1 TNFSF14 TJP1 ZNF385D ATAD1 TIGAR DRC7 NNAT STAU2 EZH1 PRDM7 MDP1 ZNF358 SLC25A29 ACTL6B SIGLEC5 P2RY13 ADISSP MAGI3 PSMB9 GTSE1 ADCK1
SLC25A4 PDK1 DHCR24 GJA10 SHROOM1 ADAMTS14 SGSM3 LONRF2 FABP4 OLIG3 BAX PTPN2 ABCC5 DOK5 NPHP3 LRP6 IPCEF1 ST6GAL1 NRG2 MINDY4 CRHBP ABR P2RX7 RIN3 DMRT1
NOTCH2 HTR1D HYDIN TRIML2 RAB21 LMAN1L GDE1 CGREF1 ITGB1BP2 PRM2 SLAMF7 CHD3 CSNK2A1 ATXN7L1 INCA1 PLGRKT CPSF4L DGCR6 MALT1 STAP1 TRPV6 SPTSSB TMEM9 ALPL SLCO1B3
PCDHGB6 NOX4 ZNF572 PDK4 SHISA2 FGD6 BIN3 PDLIM1 KRT6B ARHGEF28 VSIG2 NXF3 CCDC178 HINT2 APCDD1L RAB2A GPR152 CCNE1 GPHN PLA2G1B MORC4 ZSCAN31 TRMT10B GPR4 RHBDL2
FAM229B ZBTB3 TMEM165 TMEM223 EHMT1 GRXCR2 YIPF3 MLLT11 RMDN2 ZNF429 VASP ATP5MK WDTC1 PTAFR ADAM22 HES7 MAPK12 GLIS1 PPP2CB NEFM ANKRD22 CD247 DIO3 GPR155 ODAPH
NTN5 PMEL POGLUT2 SLC25A51 OSBP2 RASL11A ZNF239 AFAP1L1 TAF1L PHOSPHO1 GDF7 GALNT7 AHSA1 SMKR1 MTERF2 MYL12B SCIN KIF4B SBSPON RNF157 DNPEP ELL3 RGS8 GPR183 HACL1
PRICKLE2 MKLN1 MUC4 TMEM216 F2RL2 FGFBP1 AKIP1 TTC39B PTPRN ZNF460 UBL4B RGMB CYP4F22 TM2D3 MTIF2 IGFL2 TRIB3 DDHD1 SLC25A36 SLC15A1 COMMD1 CLCN4 ARPP19 SLFN12 GRK2
ZNF420 ARSF EPHB2 PATE3 CST2 CCNA1 CRYAB SERINC5 GIMAP5 ATE1 FSTL5 LDLRAD3 RCOR3 ECHDC3 CLEC1B ZNF100 TMIGD3 CLEC10A FCRLA NPS SPAG6 TTLL10 FZD1 EEIG1 AGK
HTR2C ZNF611 SLC5A12 C11orf52 ZBTB8A GRTP1 ZNF273 ZNF84 MAPT CHIC1 TRIM6 IL36RN EPS8L2 ZNF585A KMT5B FADD CORO2A TRAPPC9 NR4A3 RASGRP2 CCDC122 ZBTB41 PRKCI CYB5R4 KLHDC2
SACK1F PKN3 TFB1M KLRF2 ZNF28 CD47 TEX46 ABCA10 REEP6 AOX1 DNAJC16 NICN1 PFKM GLUD2 CGGBP1 SERINC2 GTSF1L TNS1 TIAM1 MYL2 APOD MCTP1 KDM1A TMEM252 DMRT2
TRIM65 INTU NDUFA3 TMEM168 SGSH ALOX12B DAW1 EEPD1 DNAJC5G PET117 ITFG1 SERPINB10 ANGPT4 B3GALT1 FBXL16 ZNF449 TLR2 GDF6 OSBPL2 RAMP1 SLC44A4 BARX1 DDX50 RPL10L POLB
PHTF2 CDKN3 C22orf15 GPR137 ACER2 PLEKHG7 BCKDK SMOC2 PBLD NDUFS7 SOX21 TXLNG TAT ARHGEF38 SEMA4D KDM4D RHPN2 STK39 FAM120C APAF1 SIN3B TIMP4 KIFC1 EFR3B PPEF2
NEURL4 PTPN5 FGA NAXD DLL3 ENTREP2 SEC24B EMP2 IL33R NCKIPSD HNF1B TRMT44 NARS2 GAP43 HMCES HIGD2A RNF34 FRK CNPY1 CELA2B PIDD1 PLOD1 STAB2 CNIH3 MIEF1
GATB ELMO2 TMEM150A MRPL11 CANX MANEA SKAP2 FBN1 RARRES1 TMEM176B ARHGEF18 H3C2 IAPP APBA3 JAKMIP3 TRIM33 CLEC5A SAR1B CDKL4 CCDC89 VAMP4 TBC1D21 LHX1 CASK UNC45A
FABP3 ADGRA1 NEU1 PNMT CALR BBOX1 MTNAP1 SLC25A10 ASTL NOAZFP PTPRT ADPRHL1 TMED8 MRPL44 NAPRT UHMK1 BLOC1S4 NPPA NIPA1 FERMT1 ACTRT2 KCNE1 ZNF69 RIPPLY3 C15orf40
ID3 CRHR2 BLVRA RPL22L1 FAM76B MFGE8 ABI1 ZNF415 SIAH1 KCNA2 IBTK ANP32D MOSPD3 GC LRRD1 NOXRED1 COQ3 TTC19 ELSPBP1 BICDL2 ZNF649 PKIA BMP2 TRMT11 PDSS2
TTPA CDH18 EPX TMEM50B CPLANE1 PIH1D2 ZNF586 SCN8A SLC16A12 SYTL5 PCSK1 PTER SPMAP2 ZNF76 ZFYVE1 ACAD11 BLVRB BMP6 NTRK1 ERMAP PRRC1 C2orf69 SOX13 LGALS1 APOL2
IVD PLPPR1 USP28 LSS STAP2 DOCK9 SPATA21 TM9SF2 CA14 KANSL1L CARMIL3 DNAJB4 SCGB3A2 ZNF410 NLRP8 FCN1 FHOD1 NUB1 DPY19L2 NFKBID ACSBG2 PTBP2 CCL28 FAM91A1 EIF4EBP3
MS4A10 TCF25 RER1 GPR32 AADACL2 SIGIRR FIRRM POLR2M SMIM12 NDUFA1 ZNF433 ZNF346 ADK DOK7 HEPHL1 GNB3 JAGN1 MFSD11 FCHSD2 TRIM45 TANC1 OARD1 ZBTB33 APPBP2 BTN3A1
NR3C2 ARHGEF10 TNS2 ZDHHC4 IRX5 EFCAB14 TIGD3 SPINT1 IYD NUDT2 GPM6B FCGR2B TMPRSS7 IGF1R SPIC S100P LILRA4 MRGPRG INSL5 ATRAID RTN3 LSP1 ARF6 TMTC3 CCDC90B
ANGPTL3 ADAMTS3 CDIP1 FBXL3 YIPF1 CCDC185 ZNF79 RAP1GAP PPP3CC CNTN1 KCNIP1 EXD1 PDHA2 DMAC1 CALR3 ERO1A S100A4 SP2 ARPC5 SLC68A1 GUCY2C PECR PTGR1 CYLC2 PABPC1L
LCN15 PPM1B C1orf216 YY1AP1 SSR3 UBXN6 DDX19B DVL3 NADSYN1 CNTRL SIX4 GOT1 HEYL ITPRIP ZNF451 B4GALNT4 ASB2 NEGR1 RAP2C BCL3 SLCO3A1 IGFL3 RABGAP1L DRD5 NDUFV3
ZNF311 RASSF7 SOWAHA SGCG MYOT ZNF549 HAX1 QRICH1 TSHZ1 PPM1M NRAP ELF1 ETFDH FASTKD4 FASN RAB34 RORA F10 SFTPA2 PEPD UBE4A CFAP58 DTNBP1 CCDC136 PDIK1L
ZNF486 MYO10 ZNF322 MBD3L1 TDRP TNP2 NTF4 FRMPD1 BIVM SCN9A CLXN JAKMIP2 SUSD6 TAAR6 TPMT KHDC4 ASIC1 ETNPPL ARHGEF9 OLFM1 NEDD9 PCCB LRRC57 ZBED8L ZNF519
CSNK1G1 MAP7D2 PKN2 RBM6 KIAA0930 ORMDL2 HTR3C MTCH2 WFDC8 KDM7A ELOVL2 SOCS3 CCDC34 FUOM GOLPH3 PTTG1 CCNC COL1A2 METTL24 ABCD3 GABARAPL1 SNAP47 MICA TIPARP ASIC5
ASCL1 CFAP126 NMNAT2 C5orf47 DUS1L IGFN1 ST6GALNAC3 ZNF148 SLC6A13 TMEM231 SLC9C2 SNX8 ZC3H10 TYW2 PLD6 PUM3 HERC5 ANKRD13A SOX2 CWC27 BTG3 GLT8D1 ZNF493 SLC17A9 GPRC5A
STUB1 RAB3IP GABPB2 NCKAP1L CFAP53 CTNNB1 MLH1 SLC6A17 DSG2 GSK3A AP3B2 ZNF114 TMEM82 DZANK1 ZDHHC2 PCBD2 LARGE1 TADA1 EXOC3L1 FGGY HADHA FDFT1 NOX3 PABIR2 PCDH19
METRNL KIF27 EPN2 SMPD3 LY6G6C ALX1 FOXO4 ESRRA CPEB1 ANKRD10 UPK1A CD3E ALKBH5 ALPI STAR GRIPAP1 EIF4E2 RPGRIP1 MICU3 ZNF43 CBY1 MALSU1 ZNF765 ALDH7A1 ST3GAL2
LHX8 CRLF1 COL20A1 SH3TC2 KCNV1 TMEM242 KAT6A RXYLT1 SC5D CARD16 KCNIP2 DPP3 XPO4 CMTM6 ETV6 ZDHHC12 ALG10B C19orf73 CDCP2 CEBPB CHRNA6 SEZ6 FGF11 CD9 ULBP1
DGKE MTCP1 FAM184B FAM151B ZNF222 MSANTD2 MRPS15 SALL3 OSBPL6 AAGAB

Set: PL4
cell line derived from -666 (Catalogue of Somatic Mutations In Cancer)
Link: https://depmap.org/portal/cell_line/ACH-002186
